GO term: negative regulation of protein secretion
Species: Xenopus laevis
Database: Gene Ontology annotations
Description: Any process that stops, prevents, or reduces the frequency, rate or extent of the controlled release of a protein from a cell.
Identifier: GO:0050709
Synonyms: down regulation of protein secretion; down-regulation of protein secretion; downregulation of protein secretion
Parent terms: is a regulation of protein secretion; is a negative regulation of protein transport; is a negative regulation of secretion by cell
Regulates: negatively regulates protein secretion
Child terms with annotated genes: negative regulation of insulin secretion (1)
Aspect: biological process
Evidence codes: IEA electronic annotation

Genes annotated directly (3):
- rhbdf2.S (rhomboid 5 homolog 2 S homeolog): acts upstream of or within, IEA
- rhbdf1.S (rhomboid 5 homolog 1 S homeolog): acts upstream of or within, IEA
- rhbdf2.L (rhomboid 5 homolog 2 L homeolog): acts upstream of or within, IEA

Further genes annotated to more specific terms (1):
- foxo1.L (forkhead box O1 L homeolog)
